Organism: Mus musculus
Source: Enrichr library MGI Mammalian Phenotype Level 4 2024
Set type: genes associated with a phenotype
Resource: http://www.informatics.jax.org/

Genes (68):
B3gnt5, Bcl2l11, Btk, C1qtnf3, C9orf72, CCL13, Ccr2, Cd22, Cd8b1, Cebpb, Chrna4, Chrnb2, Cxcr4, Cybb, Cyp19a1, Def6, Efs, Fasl, Fas, FCGR1A, Fcgr2b, Fgl2, Foxp3, Gba1, Gnai2,
Grk6, Hr, Hrh1, Ifih1, IGHA1, Ikzf1, Il2, Il2ra, Il4, Il4ra, Il6st, Itgb2, Itgb3, Lama2, Lcp2, Lgals3, Ly86, Lyn, Man2a1, Mavs, Mims2, Mmp25, Nfe2l2, Nfkbia, Pigr,
Pik3c2a, Pld4, Polb, Pparg, Ptpn6, Rasgrp1, Rassf5, Rubcn, Scarf1, Selp, Spta1, Stat1, Stat6, Tbc1d10c, Tlr8, Tnfsf13, Tnip1, Trex1

Gene set: Increased IgG Level MP:0002493
